sphingosine-1-phosphate receptor signaling pathway
Danio rerio, Gene Ontology annotations

A G protein-coupled receptor signaling pathway initiated by sphingosine-1-phosphate binding to its receptor on the surface of a cell, and ending with the regulation of a downstream cellular process, e.g. transcription.

Identifier: GO:0003376
Synonyms: S1P receptor signaling pathway; S1P-activated G-protein coupled receptor signaling pathway; S1P-activated GPCR signaling pathway; S1P-stimulated signal transduction pathway
Parent terms: is a G protein-coupled receptor signaling pathway; is a sphingolipid mediated signaling pathway
Aspect: biological process
Evidence codes: IBA biological aspect of ancestor; IEA electronic annotation; IMP mutant phenotype; ISS sequence or structural similarity

Genes annotated directly (3):
- s1pr1 (sphingosine-1-phosphate receptor 1): involved in, ISS; IBA
- s1pr2 (sphingosine-1-phosphate receptor 2): acts upstream of or within, IMP PMID:22185793 | involved in, IBA
- spns2 (SPNS lysolipid transporter 2, sphingosine-1-phosphate): acts upstream of or within, IMP PMID:22185793 | involved in, ISS; IBA

Genes annotated directly: involved in, IEA (6):
pik3cg, s1pr3a, s1pr3b, s1pr4, s1pr5a, si:rp71-17i16.5
